GO term: viral protein processing
Species: Sus scrofa
Database: Gene Ontology annotations
Description: Any protein maturation process achieved by the cleavage of a peptide bond or bonds within a viral protein.
Identifier: GO:0019082
Parent terms: is a viral process; part of viral gene expression
Aspect: biological process
Evidence codes: IEA electronic annotation

Genes annotated directly (1):
- SPCS3 (signal peptidase complex subunit 3): involved in, IEA
